# PC(18:3(9Z,12Z,15Z)/16:0)

Organism: Homo sapiens
Source: Harmonizome dataset HMDB Metabolites of Enzymes
Set type: metabolite
Association: protein-metabolite associations by manual literature curation
Measurement: association by literature curation

Genes (77):
- PLA2G1B (phospholipase A2 group IB)
- ATP8A2 (ATPase phospholipid transporting 8A2)
- APOA5 (apolipoprotein A5)
- LYPLA1 (lysophospholipase 1)
- PLA2G2C (phospholipase A2 group IIC)
- SCGB1A1 (secretoglobin family 1A member 1)
- PCYT1B (phosphate cytidylyltransferase 1B, choline)
- PLD6 (phospholipase D family member 6)
- PLA2G5 (phospholipase A2 group V)
- PLD3 (phospholipase D family member 3)
- PLA2G2D (phospholipase A2 group IID)
- ABCB4 (ATP binding cassette subfamily B member 4)
- PLCD3 (phospholipase C delta 3)
- ATP11C (ATPase phospholipid transporting 11C (ATP11C blood group))
- PITPNM3 (PITPNM family member 3)
- ATP8B3 (ATPase phospholipid transporting 8B3)
- PCYT1A (phosphate cytidylyltransferase 1A, choline)
- PLA2G4B (phospholipase A2 group IVB)
- ATP8A1 (ATPase phospholipid transporting 8A1)
- LYPLA2 (lysophospholipase 2)
- LPCAT3 (lysophosphatidylcholine acyltransferase 3)
- PLD2 (phospholipase D2)
- CHPT1 (choline phosphotransferase 1)
- CHKA (choline kinase alpha)
- PEBP4 (phosphatidylethanolamine binding protein 4)
- PLSCR1 (phospholipid scramblase 1)
- ATP8B2 (ATPase phospholipid transporting 8B2)
- PCTP (phosphatidylcholine transfer protein)
- LCAT (lecithin-cholesterol acyltransferase)
- CEPT1 (choline/ethanolamine phosphotransferase 1)
- PLB1 (phospholipase B1)
- ATP11B (ATPase phospholipid transporting 11B (putative))
- SGMS2 (sphingomyelin synthase 2)
- PNPLA6 (patatin like domain 6, lysophospholipase)
- PLA2G4F (phospholipase A2 group IVF)
- CLC (Charcot-Leyden crystal galectin)
- PLD1 (phospholipase D1)
- PITPNM2 (phosphatidylinositol transfer protein membrane associated 2)
- PLA2G2A (phospholipase A2 group IIA)
- PLSCR3 (phospholipid scramblase 3)
- PLA2G4E (phospholipase A2 group IVE)
- ARFGAP1 (ARF GTPase activating protein 1)
- ATP10A (ATPase phospholipid transporting 10A (putative))
- BDH1 (3-hydroxybutyrate dehydrogenase 1)
- PITPNM1 (phosphatidylinositol transfer protein membrane associated 1)
- SGMS1 (sphingomyelin synthase 1)
- PLA2G2E (phospholipase A2 group IIE)
- PLA2G4C (phospholipase A2 group IVC)
- PLA2G4D (phospholipase A2 group IVD)
- PITPNA (phosphatidylinositol transfer protein alpha)
- PLA2G4A (phospholipase A2 group IVA)
- PLA2G10 (phospholipase A2 group X)
- ATP9A (ATPase phospholipid transporting 9A)
- PLD4 (phospholipase D family member 4)
- PLSCR4 (phospholipid scramblase 4)
- PLA2G3 (phospholipase A2 group III)
- PTDSS1 (phosphatidylserine synthase 1)
- PLA2G12A (phospholipase A2 group XIIA)
- ATP8B1 (ATPase phospholipid transporting 8B1)
- ATP10B (ATPase phospholipid transporting 10B (putative))
- PLA2G15 (phospholipase A2 group XV)
- PLA2G12B (phospholipase A2 group XIIB)
- LPCAT1 (lysophosphatidylcholine acyltransferase 1)
- PLA2G6 (phospholipase A2 group VI)
- PEBP1 (phosphatidylethanolamine binding protein 1)
- ATP8B4 (ATPase phospholipid transporting 8B4 (putative))
- PLTP (phospholipid transfer protein)
- PITPNB (phosphatidylinositol transfer protein beta)
- LRAT (lecithin retinol acyltransferase)
- PEMT (phosphatidylethanolamine N-methyltransferase)
- PLSCR2 (phospholipid scramblase 2)
- LPCAT2 (lysophosphatidylcholine acyltransferase 2)
- PLSCR5 (phospholipid scramblase family member 5)
- MOGAT2 (monoacylglycerol O-acyltransferase 2)
- PLA2G2F (phospholipase A2 group IIF)
- ATP10D (ATPase phospholipid transporting 10D (putative))
- ATP11A (ATPase phospholipid transporting 11A)

Link: http://www.hmdb.ca/metabolites/HMDB08199
